Tyrosinemias
Homo sapiens, DisGeNET, all sources

UMLS: C0268483
Class: Disease or Syndrome

Score 0.3 or more (3):
FAH HPD TAT

Score 0.1 to 0.3 (1):
- SLC25A13 (solute carrier family 25 member 13)

Score below 0.1, mostly text-mined (13):
- GABPA (GA binding protein transcription factor subunit alpha)
- NBN (nibrin)
- NFE2L2 (NFE2 like bZIP transcription factor 2)
- NME1 (NME/NM23 nucleoside diphosphate kinase 1)
- XK (X-linked Kx blood group antigen, Kell and VPS13A binding protein)
- NLRP1 (NLR family pyrin domain containing 1)
- QPCT (glutaminyl-peptide cyclotransferase)
- SACS (sacsin molecular chaperone)
- PELI1 (pellino E3 ubiquitin protein ligase 1)
- STK33 (serine/threonine kinase 33)
- TTC36 (tetratricopeptide repeat domain 36)
- OR2AG1 (olfactory receptor family 2 subfamily AG member 1)
- PCSK9 (proprotein convertase subtilisin/kexin type 9)
